# Plasmacytoid dentritic cells, Skin

Organism: Mus musculus
Source: singleCellBase
Tissue: Skin

Markers, PMID 32414321 (2):
Ccr9, Ly6d

Papers: CIPR: a web-based R/shiny app and R package to annotate cell clusters in single cell RNA sequencing experiments
